# 22454130

Organism: Homo sapiens
Source: miEAA, miRBase Pubmed precursor

microRNAs (16):
- hsa-mir-6128
- hsa-mir-4446
- hsa-mir-6130
- hsa-mir-3173
- hsa-mir-6134
- hsa-mir-4667
- hsa-mir-3151
- hsa-mir-6127
- hsa-mir-6133
- hsa-mir-6132
- hsa-mir-6129
- hsa-mir-3154
- hsa-mir-4743
- hsa-mir-676
- hsa-mir-6131
- hsa-mir-378j
